microRNA set: P04385 Histamine H1 receptor mediated signaling pathway
Species: Mus musculus
Database: miEAA, miRWalk Pathways mature

microRNAs (22):
- mmu-miR-124-3p
- mmu-miR-136-5p
- mmu-miR-143-3p
- mmu-miR-145a-5p
- mmu-miR-149-5p
- mmu-miR-15a-5p
- mmu-miR-17-5p
- mmu-miR-181a-5p
- mmu-miR-190a-5p
- mmu-miR-19b-3p
- mmu-miR-223-3p
- mmu-miR-24-3p
- mmu-miR-26a-5p
- mmu-miR-297a-5p
- mmu-miR-301b-3p
- mmu-miR-324-3p
- mmu-miR-34b-5p
- mmu-miR-362-5p
- mmu-miR-425-5p
- mmu-miR-541-5p
- mmu-miR-7b-5p
- mmu-miR-9-5p
